Organism: Aspergillus nidulans FGSC A4
Source: Gene Ontology annotations
Aspect: biological process
Evidence codes: IBA biological aspect of ancestor; IEA electronic annotation

Genes annotated directly (1):
- ANIA_03921 (putative RNA binding protein Pym): involved in, IBA; IEA

GO term: exon-exon junction complex disassembly
The disaggregation of an exon-exon junction complex into its constituent components.
Identifier: GO:1903259
Synonyms: EJC disassembly
Parent terms: is a protein-containing complex disassembly
